# mitochondrial respiratory chain complex I assembly

Organism: Candida tropicalis MYA-3404
Source: Gene Ontology annotations
Aspect: biological process
Evidence codes: IEA electronic annotation

The aggregation, arrangement and bonding together of a set of components to form mitochondrial respiratory chain complex I.

Genes annotated directly (3):
- NUO2 (Nuo2p): acts upstream of or within, IEA
- CTRG_00441 (uncharacterized protein): acts upstream of or within, IEA
- NUO1 (Nuo1p): acts upstream of or within, IEA

Identifier: GO:0032981
Synonyms: mitochondrial complex I assembly; mitochondrial NADH dehydrogenase complex (ubiquinone) assembly
Parent terms: is a NADH dehydrogenase complex assembly; is a mitochondrial respiratory chain complex assembly
